prc1 complex
Homo sapiens, Harmonizome dataset GO Cellular Component Annotations 2015

A multiprotein complex that mediates monoubiquitination of lysine residues of histone H2A (lysine-118 in Drosophila or lysine-119 in mammals). The complex is required for stable long-term maintenance of transcriptionally repressed states and is involved in chromatin remodeling. (Gene Ontology, GO_0035102)

Link: http://amigo.geneontology.org/amigo/term/GO:0035102
Set type: cellular component

Genes (11):
PHC2, PCGF6, CBX4, PHC1, PCGF2, CBX8, CBX7, PHC3, RNF2, CBX2, RING1
